Iron Homeostasis
Mus musculus, miEAA, miRPathDB WikiPathways mature

microRNAs (2):
- mmu-miR-410-5p
- mmu-miR-122-5p
